# bone development

Organism: Mus musculus
Source: Gene Ontology annotations
Aspect: biological process
Evidence codes: IBA biological aspect of ancestor; IDA direct assay; IEA electronic annotation; IGI genetic interaction; IMP mutant phenotype; ISO sequence orthology; ISS sequence or structural similarity

The process whose specific outcome is the progression of bone over time, from its formation to the mature structure. Bone is the hard skeletal connective tissue consisting of both mineral and cellular components.

Genes annotated directly (91):
- Akap13 (A kinase anchor protein 13): involved in, IMP PMID:25892096
- Amer1 (APC membrane recruitment 1): acts upstream of or within, IMP PMID:21571217
- Ankrd11 (ankyrin repeat domain 11): acts upstream of or within, IMP PMID:17986521; IMP PMID:33996804
- Asxl1 (ASXL transcriptional regulator 1): acts upstream of or within, IMP PMID:22876197
- Bbln (bublin coiled coil protein): acts upstream of or within, IMP PMID:32569872
- Bbx (bobby sox HMG box containing): acts upstream of or within, IMP PMID:22876197
- Becn1 (beclin 1, autophagy related): acts upstream of or within, IDA PMID:28872463
- Bglap (bone gamma carboxyglutamate protein): involved in, IEA; IBA
- Bglap2 (bone gamma-carboxyglutamate protein 2): involved in, IEA; IBA
- Bglap3 (bone gamma-carboxyglutamate protein 3): involved in, IEA; IBA
- Bgn (biglycan): acts upstream of or within, IGI with Epyc (occurs in femur) PMID:19932218
- Bmp2 (bone morphogenetic protein 2): involved in, IMP PMID:20551513
- Bmp4 (bone morphogenetic protein 4): acts upstream of or within, IDA PMID:8358941
- Bmpr1b (bone morphogenetic protein receptor, type 1B): involved in, IMP PMID:20551513
- Cadm1 (cell adhesion molecule 1): acts upstream of or within, IMP PMID:22876197
- Ccn4 (cellular communication network factor 4): involved in, IMP PMID:15331410; IMP PMID:25864198
- Ccser1 (coiled-coil serine rich 1): acts upstream of or within, IDA PMID:37653038; IMP PMID:37653038
- Cfh (complement component factor h): acts upstream of or within, IGI with Cr2 (has input Cr2) PMID:19828624
- Chad (chondroadherin): acts upstream of or within, IMP (results in development of epiphyseal plate) PMID:23755099
- Col2a1 (collagen, type II, alpha 1): acts upstream of or within, IMP (results in development of scapula) PMID:11254354; IMP (results in development of ilium) PMID:11254354
- Col6a1 (collagen, type VI, alpha 1): acts upstream of or within, IMP PMID:22448243
- Cr2 (complement receptor 2): acts upstream of or within, IGI with Cfh (has input Cfh) PMID:19828624
- Creld2 (cysteine-rich with EGF-like domains 2): acts upstream of or within, IMP PMID:32181934
- Ctdspl2 (CTD small phosphatase like 2): involved in, IMP PMID:38886174
- Dmd (dystrophin, muscular dystrophy): acts upstream of or within, IGI with Large1 PMID:23798567
- Dym (dymeclin): involved in, ISS; ISO
- Enpp1 (ectonucleotide pyrophosphatase/phosphodiesterase 1): involved in, IMP (part of cellular response to sodium phosphate) PMID:28798354; IMP PMID:32980560
- Epyc (epiphycan): acts upstream of or within, IGI with Bgn (occurs in femur) PMID:19932218; IMP (occurs in femur) PMID:19932218 | involved in, IBA
- Fgfr2 (fibroblast growth factor receptor 2): acts upstream of or within, IMP PMID:16989802
- Fgfr3 (fibroblast growth factor receptor 3): acts upstream of or within, IMP PMID:20053668
- Fosl2 (fos-like antigen 2): acts upstream of or within, IDA PMID:24046454; IMP PMID:24046454
- Gja1 (gap junction protein, alpha 1): involved in, IMP PMID:25270829
- Gnas (GNAS complex locus): involved in, ISO
- Gulp1 (GULP, engulfment adaptor PTB domain containing 1): acts upstream of or within, IMP PMID:36870066
- Gusb (glucuronidase, beta): acts upstream of or within, IMP PMID:28872463; IMP (occurs in tibia) PMID:32102934; IMP (occurs in femur) PMID:32102934; IMP (occurs in spinal cord central canal) PMID:36355797
- Hoxa11 (homeobox A11): acts upstream of or within, IMP PMID:7789268
- Idua (iduronidase, alpha-L): acts upstream of or within, IMP (occurs in zygomatic bone) PMID:19751987; IMP (occurs in limb long bone) PMID:19751987
- Ift172 (intraflagellar transport 172): acts upstream of or within, IMP (occurs in cervical vertebra) PMID:21653639; IMP (occurs in limb long bone) PMID:21653639
- Ift80 (intraflagellar transport 80): acts upstream of or within, IMP PMID:35733270
- Itgb6 (integrin beta 6): acts upstream of or within, IMP PMID:30467097
- Large1 (LARGE xylosyl- and glucuronyltransferase 1): acts upstream of or within, IGI with Dmd PMID:23798567
- Lhfpl6 (LHFPL tetraspan subfamily member 6): acts upstream of or within, IMP PMID:31042701
- Lif (leukemia inhibitory factor): acts upstream of or within, IMP PMID:19375967
- Lifr (LIF receptor alpha): acts upstream of or within, IMP PMID:19375967
- Lrp5 (low density lipoprotein receptor-related protein 5): involved in, IMP PMID:17700537; IEA
- Map2k6 (mitogen-activated protein kinase kinase 6): involved in, IMP PMID:20551513
- Map3k7 (mitogen-activated protein kinase kinase kinase 7): involved in, IMP PMID:20551513
- Mapk11 (mitogen-activated protein kinase 11): involved in, IMP PMID:20551513; IEA
- Mapk14 (mitogen-activated protein kinase 14): involved in, IMP PMID:20551513; IEA
- Mcph1 (microcephaly, primary autosomal recessive 1): acts upstream of or within, IMP (results in development of cranium) PMID:23516444
- Miga2 (mitoguardin 2): acts upstream of or within, IMP PMID:22876197
- Mir2861 (microRNA 2861): acts upstream of or within positive effect, IMP PMID:19920351
- Mmp14 (matrix metallopeptidase 14 (membrane-inserted)): acts upstream of or within, IGI with Mmp16 (results in development of cranium) PMID:18022611; IGI with Mmp16 (results in development of compact bone) PMID:18022611; IGI with Mmp16 (results in development of palatine bone) PMID:18022611
- Mmp16 (matrix metallopeptidase 16): acts upstream of or within, IGI with Mmp14 (results in development of cranium) PMID:18022611; IGI with Mmp14 (results in development of compact bone) PMID:18022611; IGI with Mmp14 (results in development of palatine bone) PMID:18022611
- Myoc (myocilin): involved in, IDA PMID:23629661
- Notum (notum palmitoleoyl-protein carboxylesterase): acts upstream of or within, IMP (occurs in compact bone) PMID:30622831; ISO PMID:30622831
- Npr2 (natriuretic peptide receptor 2): acts upstream of or within, IMP PMID:624676
- Nsd2 (nuclear receptor binding SET domain protein 2): acts upstream of or within, IMP (results in development of sternum) PMID:19483677
- Ogn (osteoglycin): involved in, IBA
- Opa3 (optic atrophy 3): acts upstream of or within, IMP (results in development of cranium) PMID:27106103; IMP (results in development of lumbar vertebra) PMID:27106103; IMP (results in development of femur) PMID:27106103
- Optc (opticin): involved in, IBA
- Papss2 (3'-phosphoadenosine 5'-phosphosulfate synthase 2): acts upstream of or within, IMP PMID:624676
- Pdgfa (platelet derived growth factor, alpha): acts upstream of or within, IGI with Pdgfc PMID:23938297
- Pdgfc (platelet-derived growth factor, C polypeptide): acts upstream of or within, IGI with Pdgfa PMID:23938297
- Poc1a (POC1 centriolar protein A): acts upstream of or within, IMP PMID:26496357
- Prpsap2 (phosphoribosyl pyrophosphate synthetase-associated protein 2): acts upstream of or within, IMP PMID:22876197
- Ptger4 (prostaglandin E receptor 4 (subtype EP4)): involved in, ISS; ISO
- Rara (retinoic acid receptor, alpha): acts upstream of or within, IGI with Rarg (results in development of cervical vertebra) PMID:7607067; IGI with Rarg (results in development of cervical vertebra) PMID:9376317
- Rarb (retinoic acid receptor, beta): acts upstream of or within, IGI with Rarg (results in development of cervical vertebra) PMID:7607067
- Rarg (retinoic acid receptor, gamma): acts upstream of or within, IGI with Rara (results in development of cervical vertebra) PMID:7607067; IGI with Rarb (results in development of cervical vertebra) PMID:7607067; IGI with Rara (results in development of cervical vertebra) PMID:9376317 | involved in, IMP PMID:19389355
- Setdb1 (SET domain, bifurcated 1): acts upstream of or within, IMP PMID:22876197
- Sh3pxd2b (SH3 and PX domains 2B): involved in, IMP PMID:20137777; IEA; ISO
- Slc10a7 (solute carrier family 10 (sodium/bile acid cotransporter family), member 7): involved in, IMP PMID:30082715; IEA; ISO
- Slc38a10 (solute carrier family 38, member 10): acts upstream of or within, IMP PMID:22876197
- Smad1 (SMAD family member 1): acts upstream of or within, IGI with Smad5 PMID:19224984; IGI with Smad9 PMID:19224984
- Smad5 (SMAD family member 5): acts upstream of or within, IGI with Smad1 PMID:19224984; IGI with Smad9 PMID:19224984
- Smad9 (SMAD family member 9): acts upstream of or within, IGI with Smad1 PMID:19224984; IGI with Smad5 PMID:19224984
- Smpd3 (sphingomyelin phosphodiesterase 3, neutral): acts upstream of or within, IMP PMID:27325675
- Sparc (secreted acidic cysteine rich glycoprotein): acts upstream of or within, IMP PMID:22876197
- Spns2 (SPNS lysolipid transporter 2, sphingosine-1-phosphate): acts upstream of or within, IMP PMID:22876197
- Sulf1 (sulfatase 1): involved in, IGI with Sulf2 PMID:17593974
- Sulf2 (sulfatase 2): involved in, IGI with Sulf1 PMID:17593974
- Tgm2 (transglutaminase 2, C polypeptide): involved in, ISS
- Tmem38b (transmembrane protein 38B): acts upstream of or within, IMP (occurs in long bone) PMID:27188440
- Tnfsf11 (tumor necrosis factor (ligand) superfamily, member 11): acts upstream of or within, IMP PMID:26234751
- Trim45 (tripartite motif-containing 45): acts upstream of or within, IMP PMID:22876197
- Trip11 (thyroid hormone receptor interactor 11): acts upstream of or within, IMP (occurs in skeleton) PMID:20089971
- Ttc9 (tetratricopeptide repeat domain 9): acts upstream of or within, IDA PMID:25798063
- Tulp3 (TUB like protein 3): acts upstream of or within, IMP (occurs in axial skeleton) PMID:11406614
- Vkorc1 (vitamin K epoxide reductase complex, subunit 1): involved in, IMP PMID:19492146
- Wnt1 (WNT family member 1): involved in, ISS; IEA; ISO

Genes annotated directly: involved in, IEA; ISO (7):
Bmp6, Fgf8, P3h1, Pls3, Ppib, Rpl13, Stc1

Genes annotated directly: involved in, IEA (4):
Hsd17b1 Phex Srd5a2 Col10a1

Further genes annotated to more specific terms (140):
- Acp5 (acid phosphatase 5, tartrate resistant)
- Actn3 (actinin alpha 3)
- Adamts12 (ADAM metallopeptidase with thrombospondin type 1 motif 12)
- Adamts17 (ADAM metallopeptidase with thrombospondin type 1 motif 17)
- Adamts7 (ADAM metallopeptidase with thrombospondin type 1 motif 7)
- Alpl (alkaline phosphatase, liver/bone/kidney)
- Ano6 (anoctamin 6)
- Anxa2 (annexin A2)
- Atf2 (activating transcription factor 2)
- Atg9a (autophagy related 9A)
- Atg9b (autophagy related 9B)
- Atp6ap1 (ATPase, H+ transporting, lysosomal accessory protein 1)
- Axin2 (axin 2)
- Blvrb (biliverdin reductase B)
- Bmpr2 (bone morphogenetic protein receptor type 2)
- Bnc2 (basonuclin zinc finger protein 2)
- Bpnt2 (3'(2'), 5'-bisphosphate nucleotidase 2)
- Ca2 (carbonic anhydrase 2)
- Carm1 (coactivator-associated arginine methyltransferase 1)
- Cbs (cystathionine beta-synthase)
- Ccdc154 (coiled-coil domain containing 154)
- Cdx1 (caudal type homeobox 1)
- Cer1 (cerberus 1, DAN family BMP antagonist)
- Chsy1 (chondroitin sulfate synthase 1)
- Cited2 (Cbp/p300-interacting transactivator, with Glu/Asp-rich carboxy-terminal domain, 2)
- Col13a1 (collagen, type XIII, alpha 1)
- Col1a1 (collagen, type I, alpha 1)
- Col27a1 (collagen, type XXVII, alpha 1)
- Col3a1 (collagen, type III, alpha 1)
- Col9a1 (collagen, type IX, alpha 1)
- Comp (cartilage oligomeric matrix protein)
- Csgalnact1 (chondroitin sulfate N-acetylgalactosaminyltransferase 1)
- Cst5 (cystatin D)
- Ctc1 (CTS telomere maintenance complex component 1)
- Cyp26b1 (cytochrome P450, family 26, subfamily b, polypeptide 1)
- Dchs1 (dachsous cadherin related 1)
- Dchs2 (dachsous cadherin related 2)
- Ddr2 (discoidin domain receptor family, member 2)
- Dhrs3 (dehydrogenase/reductase 3)
- Dlx5 (distal-less homeobox 5)
- Dspp (dentin sialophosphoprotein)
- Ebp (EBP cholestenol delta-isomerase)
- Ecm1 (extracellular matrix protein 1)
- Evc (EvC ciliary complex subunit 1)
- Ext1 (exostosin glycosyltransferase 1)
- Ext2 (exostosin glycosyltransferase 2)
- Fam20c (FAM20C, golgi associated secretory pathway kinase)
- Fancb (Fanconi anemia, complementation group B)
- Fat4 (FAT atypical cadherin 4)
- Fbln5 (fibulin 5)
- Fgf18 (fibroblast growth factor 18)
- Fgf4 (fibroblast growth factor 4)
- Foxc1 (forkhead box C1)
- Foxn3 (forkhead box N3)
- Foxp1 (forkhead box P1)
- Frem1 (Fras1 related extracellular matrix protein 1)
- Galnt3 (polypeptide N-acetylgalactosaminyltransferase 3)
- Glg1 (golgi apparatus protein 1)
- Gli3 (GLI-Kruppel family member GLI3)
- Has2 (hyaluronan synthase 2)
- Hoxb4 (homeobox B4)
- Hoxd11 (homeobox D11)
- Hspg2 (perlecan (heparan sulfate proteoglycan 2))
- Ifitm5 (interferon induced transmembrane protein 5)
- Igf1 (insulin-like growth factor 1)
- Ihh (Indian hedgehog)
- Inppl1 (inositol polyphosphate phosphatase-like 1)
- Insig1 (insulin induced gene 1)
- Insig2 (insulin induced gene 2)
- Kdr (kinase insert domain protein receptor)
- Lep (leptin)
- Lepr (leptin receptor)
- Lipa (lipase A, lysosomal acid type)
- Lrrc17 (leucine rich repeat containing 17)
- Lrrk1 (leucine-rich repeat kinase 1)
- Ltbp3 (latent transforming growth factor beta binding protein 3)
- Ltf (lactotransferrin)
- Matn1 (matrilin 1, cartilage matrix protein)
- Mbtps2 (membrane-bound transcription factor peptidase, site 2)
- Mef2c (myocyte enhancer factor 2C)
- Mef2d (myocyte enhancer factor 2D)
- Megf8 (multiple EGF-like-domains 8)
- Mir188 (microRNA 188)
- Mmp13 (matrix metallopeptidase 13)
- Msx1 (msh homeobox 1)
- Msx2 (msh homeobox 2)
- Nab1 (Ngfi-A binding protein 1)
- Nab2 (Ngfi-A binding protein 2)
- Neurog1 (neurogenin 1)
- Nfix (nuclear factor I/X)
- Nppc (natriuretic peptide type C)
- Osr2 (odd-skipped related 2)
- Ostn (osteocrin)
- P2rx5 (purinergic receptor P2X, ligand-gated ion channel, 5)
- Pafah1b1 (platelet-activating factor acetylhydrolase, isoform 1b, subunit 1)
- Pappa2 (pappalysin 2)
- Pax1 (paired box 1)
- Pex7 (peroxisomal biogenesis factor 7)
- Phospho1 (phosphatase, orphan 1)
- Pitx2 (paired-like homeodomain transcription factor 2)
- Plxnb1 (plexin B1)
- Pthlh (parathyroid hormone-like peptide)
- Ptprc (protein tyrosine phosphatase receptor type C)
- Rab23 (RAB23, member RAS oncogene family)
- Ranbp3l (RAN binding protein 3-like)
- Rhoa (ras homolog family member A)
- Ripply1 (ripply transcriptional repressor 1)
- Ripply2 (ripply transcriptional repressor 2)
- Runx2 (runt related transcription factor 2)
- Ryr1 (ryanodine receptor 1, skeletal muscle)
- Sbds (SBDS ribosome maturation factor)
- Scube2 (signal peptide, CUB domain, EGF-like 2)
- Scx (scleraxis scleraxis bHLH transcription factor)
- Sema4d (sema domain, immunoglobulin domain (Ig), transmembrane domain (TM) and short cytoplasmic domain, (semaphorin) 4D)
- Serpinh1 (serine (or cysteine) peptidase inhibitor, clade H, member 1)
- Sfrp4 (secreted frizzled-related protein 4)
- Shox2 (SHOX homeobox 2)
- Sik3 (SIK family kinase 3)
- Ski (ski proto-oncogene)
- Snx10 (sorting nexin 10)
- Sox9 (SRY (sex determining region Y)-box 9)
- Sp5 (trans-acting transcription factor 5)
- Src (src proto-oncogene, non-receptor tyrosine kinase)
- T (brachyury, T-box transcription factor T)
- Tfap2a (transcription factor AP-2, alpha)
- Tgfb1 (transforming growth factor, beta 1)
- Tgfbr2 (transforming growth factor, beta receptor II)
- Thbs1 (thrombospondin 1)
- Thbs3 (thrombospondin 3)
- Tifab (TRAF-interacting protein with forkhead-associated domain, family member B)
- Timp3 (tissue inhibitor of metalloproteinase 3)
- Tlr4 (toll-like receptor 4)
- Tmem107 (transmembrane protein 107)
- Tmem119 (transmembrane protein 119)
- Trp53 (transformation related protein 53)
- Trpv4 (transient receptor potential cation channel, subfamily V, member 4)
- Twist1 (twist basic helix-loop-helix transcription factor 1)
- Xylt1 (xylosyltransferase 1)
- Zbtb16 (zinc finger and BTB domain containing 16)
- Zmpste24 (zinc metallopeptidase, STE24)

Identifier: GO:0060348
Parent terms: is a animal organ development; part of skeletal system development
Child terms with annotated genes: deltoid tuberosity development (3); bone marrow development (12); bone morphogenesis (117); bone maturation (25); bone cell development (10); bone growth (39); mesenchymal cell differentiation involved in bone development (3)
